GO term: 'de novo' protein folding
Species: Macaca mulatta
Database: Gene Ontology annotations
Description: The process of assisting in the folding of a nascent peptide chain into its correct tertiary structure.
Identifier: GO:0006458
Synonyms: nascent chain protein folding
Parent terms: is a protein folding
Child terms with annotated genes: 'de novo' cotranslational protein folding (3); 'de novo' post-translational protein folding (1)
Aspect: biological process
Evidence codes: IEA electronic annotation

Genes annotated directly (2):
- LONP1 (lon peptidase 1, mitochondrial): involved in, IEA
- TUBA4A (tubulin alpha 4a): involved in, IEA

Further genes annotated to more specific terms (4):
DNAJC2, PBDC1, SELENOF, TELO2
